GNGT2 (Homo sapiens): relations recorded in MSigDB transcription factor motif sets

GNGT2 has its expression controlled by BACH1; BACH2; CEBPA; EBF2; ELF1; IRF7; JUN; MAZ; NF1; PAX4; REL; RELA; SPI1; STAT6.